Organism: Danio rerio
Source: Gene Ontology annotations
Aspect: biological process
Evidence codes: ISS sequence or structural similarity

Genes annotated directly (3):
- setd7 (SET domain containing 7, histone lysine methyltransferase): involved in, ISS
- smyd2a (SET and MYND domain containing 2a): involved in, ISS
- smyd2b (SET and MYND domain containing 2b): involved in, ISS

GO term: peptidyl-lysine dimethylation
The methylation of peptidyl-lysine to form peptidyl-N6,N6-dimethyl-L-lysine.
Identifier: GO:0018027
Parent terms: is a peptidyl-lysine methylation
